Organism: Homo sapiens
Source: Harmonizome dataset Pathway Commons Protein-Protein Interactions
Set type: interacting protein
Association: protein-protein associations from low-throughput or high-throughput protein-protein interaction data
Measurement: association by data aggregation

Genes (494):
ABCD3, ACADVL, ACBD5, ACP1, ACSL3, ACSL5, ACTB, ACTG1, ACTN1, ACTN4, ACVR1, ADAP1, ADD1, ADD3, AGO1, AGO3, AGPS, AHNAK, AIP, AKT1, ALDH1B1, ALYREF, ANP32A, ANP32B, ANXA11,
ANXA2, AP1B1, AP2B1, AP3D1, AP3S1, APEX1, ARCN1, ARF1, ARF3, ARF4, ARF5, ARF6, ARHGAP1, ARHGAP8, ARHGDIB, ARL1, ARL2, ARNT, ATP1A1, ATP6V1A, ATP6V1B2, ATP6V1C1, ATP6V1E1, AXIN1, B3GAT3,
BCLAF1, BYSL, BZW1, BZW2, C11ORF48, C1QBP, CAND1, CAPZA1, CAPZA2, CAPZB, CASP10, CASP3, CCDC8, CCNA2, CD46, CD9, CDH1, CDK1, CENPF, CFL1, CHCHD2, CHMP2A, CHMP4B, CLIC1, CLTC,
CMAS, CNN2, CNOT9, COMMD5, COPA, COPB1, COPB2, COPZ1, CPT1A, CREBBP, CSE1L, CSK, CSNK2A1, CSNK2A2, CSNK2B, CTNNB1, CTNND1, CUL3, CYFIP1, CYTH1, CYTH2, CYTH3, DAP3, DCAF1, DCAF7,
DDA1, DDX1, DDX21, DDX3X, DDX5, DHX57, DIAPH1, DNM1L, DNM2, DRG1, DSTN, DTYMK, DUSP23, DYNC1H1, DYNC1I2, DYNC1LI2, DYNLL1, DYNLL2, DYRK1A, ECPAS, EEF1A2, EHD1, EHD4, EIF3A, EIF3CL,
EIF3E, EIF3F, EIF3H, EIF3I, EIF3M, EIF4EBP3, ENO1, EP300, EPB41L2, EPCAM, ERAP1, ERH, ESYT1, ETHE1, EWSR1, EZR, FAF1, FAM117A, FAM117B, FAM151B, FAM53C, FANCI, FAR2, FASN, FCSK,
FDFT1, FLNA, FLNB, FLNC, FNTB, G3BP1, G6PD, GAPDH, GBP1, GCN1, GLCCI1, GNGT1, GNPAT, GPA33, GPC4, GSK3B, GTF2I, GTF3C3, H1-2, H1-3, H2AJ, H2BC15, H2BC21, H4C6, HADHA,
HADHB, HBA2, HDAC6, HK2, HLA-A, HLA-B, HLA-H, HNF4A, HNRNPA1, HNRNPA2B1, HNRNPAB, HNRNPM, HNRNPU, HRAS, HSD17B4, HSDL2, HSPA1B, HSPA6, HSPA8, IFRD1, INHBB, IPO5, IQGAP1, IQGAP2, ITCH,
ITGA6, ITGB1, ITGB4, KDM1A, KHDRBS1, KIAA0232, KIF5B, KLC1, KPNB1, KRAS, LASP1, LBR, LDHA, LDHB, LGALS3, LGALS4, LLGL2, LRPPRC, LRRC59, LZTS2, MAMDC2, MAPK1, MAPK3, MARCKSL1, MRPL12,
MRPL17, MRPS22, MRPS23, MRPS28, MRPS35, MSN, MX1, MYH10, MYH14, MYH9, MYL12A, MYL6, MYL6B, MYO18A, MYO1E, NAA15, NACA, NAP1L1, NASP, NCAPG, NIPSNAP1, NIPSNAP2, NPM1, NQO2, NSDHL,
NSF, NTPCR, NUDT4, OBSL1, PABPC1, PCNA, PDCD10, PDS5A, PDZD8, PFKL, PFKP, PGAM1, PGGT1B, PHB1, PHGDH, PHLDB1, PIGS, PITPNB, PKM, PKN2, PLAA, PLCB3, PLEC, PLEK2, PLLP,
PLS1, POLDIP2, POLR2C, POLR2H, POTEE, PPL, PPP1CA, PPP1CB, PPP1CC, PPP1R3F, PPP2R1A, PPP2R2A, PPP5C, PRKAR1A, PRKDC, PRPF19, PRPF8, PTGES2, PTP4A2, PTP4A3, PTPN9, RAB11A, RAB15, RAB5B, RAB5C,
RAB6A, RAB7A, RABL6, RAC1, RAC2, RACK1, RALA, RALB, RAN, RANBP1, RAP2A, RB1, RBL1, RBL2, RCC2, RDX, REPS1, RHEB, RHOB, RIGI, RNF169, RPL10, RPL10A, RPL11, RPL13A,
RPL14, RPL18, RPL18A, RPL22, RPL23, RPL23A, RPL24, RPL27, RPL27A, RPL28, RPL29, RPL30, RPL31, RPL32, RPL36, RPL4, RPL6, RPL7, RPL8, RPLP0, RPLP2, RPN1, RPN2, RPS11, RPS12,
RPS13, RPS14, RPS15A, RPS16, RPS19, RPS2, RPS20, RPS23, RPS25, RPS27L, RPS3, RPS4X, RPS5, RPS6, RPS8, RPS9, RPSA, RRAS, RTCB, RTRAF, S100A8, SAFB2, SAR1A, SARNP, SART3,
SCCPDH, SCP2, SEC22B, SEC31A, SELENBP1, SEPTIN11, SEPTIN2, SEPTIN7, SEPTIN9, SERBP1, SET, SETD3, SFXN1, SGPL1, SH3GL2, SIPA1L1, SKIC3, SKIC8, SLC25A1, SLC25A24, SLC25A3, SLC25A4, SLC25A5, SMAD6, SMURF2,
SNAPIN, SNRNP200, SNRNP70, SNRPD1, SNX1, SNX2, SNX5, SPTAN1, SPTBN1, SQOR, SRP14, SRP54, SRP68, SRP72, SRP9, SRPK1, SSRP1, STARD10, STAT2, STIP1, STX3, STXBP5, SUPT4H1, TAGLN2, TBC1D4,
TCEAL1, TFRC, TGFB1, TGFBR1, TGM2, THRAP3, TICAM2, TKFC, TLN1, TMED1, TMED10, TMED2, TMED7, TMED9, TMEM109, TMEM33, TMOD2, TMOD3, TNPO1, TNRC6B, TPD52, TPD52L2, TPM3, TRIM11, TRIM28,
TROAP, TSLIG3A, TSPAN8, TSR1, TTC39B, TUBA1A, TUBB, TUBB4B, UBA52, UBB, UBC, UBE2N, UBE2O, UBQLN1, UBQLN2, UBR4, UBR5, UBXN1, UCK2, USO1, USP11, USP34, USP7, USP9X, VAV2,
VPS51, VSNL1, VTA1, WDR5, WNK1, WWP1, WWP2, XPO1, XPO4, XPO5, XPO7, XPOT, XRCC6, YBEY, YBX1, YBX3, ZC3H15, ZRANB2, ZWILCH

Gene list: FNTA
farnesyltransferase, CAAX box, alpha. Prenyltransferases can attach either a farnesyl group or a geranylgeranyl group in thioether linkage to the cysteine residue of proteins with a C-terminal CAAX box. CAAX geranylgeranyltransferase and CAAX farnesyltransferase are heterodimers that share the same alpha subunit but have different beta subunits. This gene encodes the alpha subunit of these transferases. Alternative splicing results in multiple transcript variants. Related pseudogenes have been identified on chromosomes 11 and 13. [provided by RefSeq, May 2010] (NCBI Entrez Gene Database, 2339)
Link: http://www.ncbi.nlm.nih.gov/gene/2339
